Organism: Homo sapiens
Source: Harmonizome dataset DisGeNET Gene-Disease Associations
Set type: disease
Association: gene-disease associations curated from genetic association studies
Measurement: genetic association by data aggregation from genome-wide association and other genetic association studies

Genes (22):
- IL10 (interleukin 10)
- BCL6 (BCL6 transcription repressor)
- IL6ST (interleukin 6 cytokine family signal transducer)
- CARD9 (caspase recruitment domain family member 9)
- CCN2 (cellular communication network factor 2)
- IL1RN (interleukin 1 receptor antagonist)
- TGFB1 (transforming growth factor beta 1)
- IL17F (interleukin 17F)
- IL17A (interleukin 17A)
- STAT2 (signal transducer and activator of transcription 2)
- TYK2 (tyrosine kinase 2)
- MTA2 (metastasis associated 1 family member 2)
- STAT3 (signal transducer and activator of transcription 3)
- IL6 (interleukin 6)
- PGM3 (phosphoglucomutase 3)
- IL22 (interleukin 22)
- LRPPRC (leucine rich pentatricopeptide repeat containing)
- TNFSF11 (TNF superfamily member 11)
- TGFBR1 (transforming growth factor beta receptor 1)
- TNF (tumor necrosis factor)
- IFNG (interferon gamma)
- DOCK8 (dedicator of cytokinesis 8)

Gene set: Hyper-Ige Syndrome
Link: https://www.disgenet.org/browser/0/1/0/C1968689
